kinetic tremor
Homo sapiens, Harmonizome dataset HPO Gene-Disease Associations

Tremor that occurs during any voluntary movement. It may include visually or non-visually guided movements. Tremor during target directed movement is called intention tremor. (Human Phenotype Ontology, HP_0030186)

Link: http://compbio.charite.de/hpoweb/showterm?id=HP:0030186
Set type: phenotype
Association: gene-phenotype associations by mapping disease genes to disease phenotypes
Measurement: association by data aggregation

Genes (22):
- GSS (glutathione synthetase)
- ATP2B3 (ATPase plasma membrane Ca2+ transporting 3)
- KCNJ10 (potassium inwardly rectifying channel subfamily J member 10)
- SCP2 (sterol carrier protein 2)
- SCARB2 (scavenger receptor class B member 2)
- FMR1 (fragile X messenger ribonucleoprotein 1)
- TGM6 (transglutaminase 6)
- GJC2 (gap junction protein gamma 2)
- ATCAY (ATCAY kinesin light chain interacting caytaxin)
- PNPLA6 (patatin like domain 6, lysophospholipase)
- SPTBN2 (spectrin beta, non-erythrocytic 2)
- PLA2G6 (phospholipase A2 group VI)
- ABCB7 (ATP binding cassette subfamily B member 7)
- ITPR1 (inositol 1,4,5-trisphosphate receptor type 1)
- ITM2B (integral membrane protein 2B)
- PTEN (phosphatase and tensin homolog)
- ABHD12 (abhydrolase domain containing 12, lysophospholipase)
- VLDLR (very low density lipoprotein receptor)
- HYCC1 (hyccin PI4KA lipid kinase complex subunit 1)
- POLR3B (RNA polymerase III subunit B)
- TBP (TATA-box binding protein)
- ELOVL4 (ELOVL fatty acid elongase 4)
